rno-miR-344i
Rattus norvegicus, miRDB v6.0

Method: targets predicted by MirTarget, scored from 50 to 100; a score above 80 is most likely real

Predicted targets, score 80 to 90 (18):
Col11a2, Acoxl, Cggbp1, Snap23, Reep5, Gatc, Nap1l5, Muc19, Tmx4, Abhd13, Ptpn9, Rabep2, Neu3, Sema4a, Irag1, Rnps1, Ide, Smyd1

Predicted targets, score 90 to 100 (4):
- Cxcr3 (C-X-C motif chemokine receptor 3)
- Ric8b (RIC8 guanine nucleotide exchange factor B)
- Smim14 (small integral membrane protein 14)
- Vamp4 (vesicle-associated membrane protein 4)
